# PARP/TANKYRASE INHIBITOR 2X-121

Organism: Homo sapiens
Source: DGIdb

Targets (5):
- ATM (ATM serine/threonine kinase): ClearityFoundationBiomarkers, JAX-CKB
- BRCA2 (BRCA2 DNA repair associated): ClearityFoundationBiomarkers
- ATR (ATR checkpoint kinase): ClearityFoundationBiomarkers
- POLD1 (DNA polymerase delta 1, catalytic subunit): JAX-CKB
- BRCA1 (BRCA1 DNA repair associated): ClearityFoundationBiomarkers
